Organism: Homo sapiens
Source: Human Phenotype Ontology gene annotations

Genes with this phenotype in their diseases (2):
- B3GLCT (beta 3-glucosyltransferase): Peters plus syndrome (ORPHA:709, very rare)
- EIF2AK4 (eukaryotic translation initiation factor 2 alpha kinase 4): Pulmonary capillary hemangiomatosis (ORPHA:199241, frequent)

Further genes annotated to more specific terms (95):
- CCNO (cyclin O)
- MYRF (myelin regulatory factor)
- NME5 (NME/NM23 family member 5)
- FOXJ1 (forkhead box J1)
- CCDC40 (coiled-coil domain 40 molecular ruler complex subunit)
- MED12 (mediator complex subunit 12)
- NEK10 (NIMA related kinase 10)
- HES7 (hes family bHLH transcription factor 7)
- GDF1 (growth differentiation factor 1)
- RSPH4A (radial spoke head component 4A)
- GAS2L2 (growth arrest specific 2 like 2)
- TUBG1 (tubulin gamma 1)
- DNAAF6 (dynein axonemal assembly factor 6)
- CIROZ (ciliated left-right organizer protein containing ZP-N domains)
- KLHL20 (kelch like family member 20)
- TTC12 (tetratricopeptide repeat domain 12)
- ODAD2 (outer dynein arm docking complex subunit 2)
- CRTAP (cartilage associated protein)
- DNAAF2 (dynein axonemal assembly factor 2)
- RSPH3 (radial spoke head 3)
- NIPA2 (NIPA magnesium transporter 2)
- RPGR (retinitis pigmentosa GTPase regulator)
- CFAP53 (cilia and flagella associated protein 53)
- DRC1 (dynein regulatory complex subunit 1)
- TBX6 (T-box transcription factor 6)
- LRRC56 (leucine rich repeat containing 56)
- DNAH5 (dynein axonemal heavy chain 5)
- TMEM260 (transmembrane protein 260)
- GPC3 (glypican 3)
- RERE (arginine-glutamic acid dipeptide repeats)
- DNAAF19 (dynein axonemal assembly factor 19)
- NIPA1 (NIPA magnesium transporter 1)
- HYDIN (HYDIN axonemal central pair apparatus protein)
- KDM6A (lysine demethylase 6A)
- CLXN (calaxin)
- CDC42 (cell division cycle 42)
- OFD1 (OFD1 centriole and centriolar satellite protein)
- WT1 (WT1 transcription factor)
- DRC4 (dynein regulatory complex subunit 4)
- MCIDAS (multiciliate differentiation and DNA synthesis associated cell cycle protein)
- MMP21 (matrix metallopeptidase 21)
- DNAJB13 (DnaJ heat shock protein family (Hsp40) member B13)
- DNAAF5 (dynein axonemal assembly factor 5)
- RSPH1 (radial spoke head component 1)
- RSPO2 (R-spondin 2)
- TBX5 (T-box transcription factor 5)
- LFNG (LFNG O-fucosylpeptide 3-beta-N-acetylglucosaminyltransferase)
- CFAP298 (cilia and flagella associated protein 298)
- KMT2D (lysine methyltransferase 2D)
- DNAI2 (dynein axonemal intermediate chain 2)
- DAW1 (dynein assembly factor with WD repeats 1)
- DNAAF4 (dynein axonemal assembly factor 4)
- DNAH7 (dynein axonemal heavy chain 7)
- ODAD3 (outer dynein arm docking complex subunit 3)
- SMAD2 (SMAD family member 2)
- STK36 (serine/threonine kinase 36)
- DAND5 (DAN domain BMP antagonist family member 5)
- ZMYND10 (zinc finger MYND-type containing 10)
- RPS15A (ribosomal protein S15a)
- DNAAF11 (dynein axonemal assembly factor 11)
- BRWD1 (bromodomain and WD repeat domain containing 1)
- SMC1A (structural maintenance of chromosomes 1A)
- DNAI1 (dynein axonemal intermediate chain 1)
- SPAG1 (sperm associated antigen 1)
- ZFPM2 (zinc finger protein, FOG family member 2)
- RIPPLY2 (ripply transcriptional repressor 2)
- ODAD4 (outer dynein arm docking complex subunit 4)
- DNAAF1 (dynein axonemal assembly factor 1)
- SPEF2 (sperm flagellar and cilia associated 2)
- NODAL (nodal growth differentiation factor)
- FOXF1 (forkhead box F1)
- CCDC39 (coiled-coil domain 39 molecular ruler complex subunit)
- CIROP (ciliated left-right organizer metallopeptidase)
- RSPH9 (radial spoke head component 9)
- ODAD1 (outer dynein arm docking complex subunit 1)
- DLL3 (delta like canonical Notch ligand 3)
- MESP2 (mesoderm posterior bHLH transcription factor 2)
- DNAH9 (dynein axonemal heavy chain 9)
- BMPR2 (bone morphogenetic protein receptor type 2)
- DNAAF3 (dynein axonemal assembly factor 3)
- CFAP300 (cilia and flagella associated protein 300)
- KDM6B (lysine demethylase 6B)
- DNAL1 (dynein axonemal light chain 1)
- DHCR24 (24-dehydrocholesterol reductase)
- SFTPB (surfactant protein B)
- AFF4 (ALF transcription elongation factor 4)
- ACVR2B (activin A receptor type 2B)
- CITED2 (Cbp/p300 interacting transactivator with ED-rich tail 2)
- CFAP74 (cilia and flagella associated protein 74)
- CFAP221 (cilia and flagella associated protein 221)
- DNAH11 (dynein axonemal heavy chain 11)
- DRC2 (dynein regulatory complex subunit 2)
- DNAH1 (dynein axonemal heavy chain 1)
- NME8 (NME/NM23 family member 8)
- ZIC3 (Zic family zinc finger 3)

Phenotype: Abnormal pulmonary vein morphology
An abnormality of the structure of the pulmonary veins.
Identifier: HP:0030968
Parent terms: is a Abnormality of the pulmonary veins; is a Abnormal morphology of the great vessels
Child terms with annotated genes: Hypoplastic pulmonary veins (3); Pulmonary venous occlusion (2); Anomalous pulmonary venous return (91); Misalignment of the pulmonary veins (2)
